# regulation of fibroblast growth factor receptor signaling pathway

Organism: Rattus norvegicus
Source: Gene Ontology annotations
Aspect: biological process
Evidence codes: IEA electronic annotation; ISO sequence orthology

Any process that modulates the frequency, rate or extent of fibroblast growth factor receptor signaling pathway activity.

Genes annotated directly (6):
- Hhip (Hedgehog-interacting protein): acts upstream of or within, ISO
- Sulf1 (sulfatase 1): involved in, ISO
- Runx2 (RUNX family transcription factor 2): acts upstream of or within, ISO
- Fam20c (FAM20C, golgi associated secretory pathway kinase): acts upstream of or within, ISO
- Nog (noggin): involved in, ISO
- Lrit3 (leucine-rich repeat, Ig-like and transmembrane domains 3): involved in, IEA; ISO

Further genes annotated to more specific terms (32):
Spry4, Smoc2, Mir503, Creb3l1, Mir1a-1, Ngfr, Ctnnb1, Apln, Wnt4, Thbs1, Mir1, Mir16-2, Fgfbp3, Gpc1, Tcf7l2, Nrxn1, Sulf2, Spry1, Mir322-2, Wnt5a, Dstyk, Pdgfb, Prkd2, Spry3, Mir503-2,
Itgb1, Prdm14, Fgfbp1, Shisa2, Mir146a, Spry2, Mir322

Identifier: GO:0040036
Synonyms: regulation of FGF receptor signaling pathway; regulation of FGF receptor signalling pathway; regulation of FGFR signaling pathway
Parent terms: is a regulation of signal transduction; is a regulation of cellular response to growth factor stimulus
Regulates: regulates fibroblast growth factor receptor signaling pathway
Child terms with annotated genes: negative regulation of fibroblast growth factor receptor signaling pathway (23); positive regulation of fibroblast growth factor receptor signaling pathway (10)
